NuA3b histone acetyltransferase complex
Schizosaccharomyces pombe, Gene Ontology annotations

A NuA3 complex that catalyzes the acetylation of Histone H3. In S. cerevisiae, this complex consists of Eaf6p, Nto1p, Sas3p, Taf14p, Pdp3 and associates with H3K4me3 via Pdp3p.

Identifier: GO:1990468
Parent terms: is a NuA3 histone acetyltransferase complex
Aspect: cellular component
Evidence codes: IBA biological aspect of ancestor

Genes annotated directly (1):
- nto1 (histone acetyltransferase complex subunit Nto1): part of, IBA
